# FUS K562

Organism: Homo sapiens
Source: ENCODE eCLIP, as collected in the RBP Gene Set Collection v1.0
Content: genes whose RNA carries reproducible eCLIP peaks of the protein in the named cell line

Bound RNAs (913):
AACSP1, AARSD1, ABCC4, ABHD17A, ABL2, ABO, ACAP3, ACTB, ACTN4, ACTR5, ADAM17, ADAMTS14, ADAMTSL4, ADARB1, ADCY7, AFAP1-AS1, AGAP1, AGAP1-IT1, AGAP3, AGO1, AGO2, AGPAT3, AGRN, AHDC1, AHNAK,
AKAP8, AKAP8L, AKT1, AKT2, ALDH16A1, ALDH1A2, AMD1, ANAPC2, ANK1, ANKLE2, ANKRD11, ANKRD20A21P, ANKRD28, ANKS6, ANO9, ANP32A, ANXA11, AP2A2, AP3D1, APBA2, ARF1, ARFRP1, ARHGEF10, ARHGEF2, ARID3A,
ARL15, ARPC4-TTLL3, ARRDC1, ARVCF, ASH1L, ATF4, ATP11A, ATP6V0C, ATXN2, ATXN2L, ATXN7L3B, AURKA, B4GALNT4, BAHCC1, BBC3, BCL2L2-PABPN1, BCL6, BCOR, BCR, BICRAL, BID, BIRC6, BLTP2, BLVRB, BMP2K,
BRCA1, BRD1, BRD4, BRD9, BRF1, BSG, BTBD2, BTNL9, C19orf25, C19orf48P, C1orf159, C1orf216, C20orf203, C21orf58, C22orf39, C3orf86P, C5orf15, C6orf89, CALM2, CALML4, CAPN15, CAPRIN2, CARD9, CARS1, CBFA2T3,
CBX4, CCDC12, CCDC144NL, CCDC18-AS1, CCDC26, CCDC57, CCDC91, CCNG2, CCNL2, CCT5, CD46, CD46P1, CD81, CDC42SE1, CDC45, CDCA5, CDK10, CDK16, CDK19, CDK4, CDV3, CELF1, CENPM, CEP170B, CEP72,
CFD, CHASERR, CHD1, CHD2, CHID1, CHLSN, CHTOP, CLASP1, CLCN7, CLN6, CLOCK, CLPTM1L, CLPX, CMIP, CNN2, CNOT12, CNOT6L, COL18A1, COMT, COPB1, COQ8A, CORO1C, CORO7, CORO7-PAM16, CPNE1,
CPNE7, CR1L, CRELD1, CSNK1D, CSNK1G2, CSNK2B, CTBP1, CTBP2, CTDSP2, CUX1, CXXC5, CYBA, CYBC1, CYBRD1, CYP51A1, CYTH2, CYTOR, DAZAP1, DCUN1D2, DDIT4, DDX39A, DDX3X, DDX5, DEAF1, DEF8,
DENND1A, DGAT1, DGCR2, DGCR8, DHX9, DIDO1, DIP2A, DIPK1B, DKC1, DLG1, DMTF1, DNAAF5, DNAJC5, DNM1, DNM2, DOT1L, DPH7, DRD4, DUXAP10, DUXAP8, DUXAP9, DVL1, DYNC2I1, DYNLL2, DYRK1A,
E4F1, ECI1, EEF1D, EEIG1, EFHC1, EGFL7, EGFL8, EGLN2, EHMT1, EIF2AK1, EIF3B, EIF4A1, EIF4A2, EIF4E, EIF4G1, EIF4G2, EIF4H, EIPR1, ELAVL1, ELF2, ELOVL5, EP400, EPIC1, ERCC2, ESRRA,
ESYT2, EXD3, EZH1, EZH2, F11R, FADS1, FADS3, FAF1, FAM117A, FAM178B, FAM219B, FAM229A, FAM53B, FAM76B, FAM78A, FAR2P4, FASN, FBH1, FBRSL1, FBXO11, FBXO30, FBXW2, FDPS, FGD5-AS1, FGFR3,
FKBP2, FKBP8, FN3KRP, FOXK1, FOXK2, FOXRED1, FSCN1, FUBP1, FUBP3, FURIN, FUS, GAB1, GABRE, GABRG3, GAK, GALNT12, GALNT2, GATA2-AS1, GATAD2A, GATD1, GATD1-DT, GATD3, GET4, GFOD3P, GIPR,
GLI4, GMPR, GNA11, GNB1, GNB1L, GNPTG, GOLGA2, GOLGA3, GOLGA8A, GOLGA8B, GOSR1, GP6-AS1, GPI, GPSM1, GRAMD4, GRB10, GRIPAP1, GRK2, GRK6, GS1-600G8.3, GSE1, GUK1, GUSBP1, GUSBP18, GYPC,
H4C8, HBE1, HBG2, HBP1, HDAC4, HDAC7, HERC4, HGS, HIC2, HIPK2, HIRA, HMBOX1, HNRNPA2B1, HNRNPA3, HNRNPAB, HNRNPDL, HNRNPF, HNRNPH1, HNRNPH3, HNRNPUL1, HNRNPUL2, HNRNPUL2-BSCL2, HOXB3, HOXB7, HOXB9,
HOXC6, HOXC9, HPCAL1, HS2ST1, HSPG2, HUWE1, IBA57, ICAM5, IER2, IGF2BP3, IGF2R, IGFL2-AS1, IGHMBP2, IKZF1, IL40, IL4I1, ING5, INPP5A, INPPL1, INTS1, IQSEC1, IRAK1, IRF3, ISYNA1, JAG2,
JAK2, JARID2, JMJD7-PLA2G4B, JPT2, JRK, KAT2A, KBTBD11-OT1, KCNH2, KCNIP2, KCNN4, KCNQ1OT1, KCTD20, KCTD9, KDM4B, KDM5B, KDM6A, KDM6B, KIAA0232, KIF14, KIF22, KIF2C, KIFC2, KLC1, KLF10, KLHDC4,
KLHL17, KLHL22, KLHL24, KMT2E, KMT2E-AS1, KMT5A, KPNB1, KRABD5, KRT8, L2HGDH, LAMA5, LARP1, LARP4B, LBR, LDB1, LDHA, LEMD2, LENG8, LINC00470, LINC00963, LINC01029, LINC01089, LINC01169, LINC01203, LINC01311,
LINC01524, LINC01606, LINC02404, LINC02476, LMAN2, LMNB2, LRIG2, LRP5L, LRP8, LRRC14, LRRC41, LRRC61, LSS, LTBP4, LY6G5B, MACROD1, MAD1L1, MAEA, MAFG, MAN1B1, MAN2A2, MAP2K7, MAPK15, MAPK8IP3, MARCHF3,
MARCHF6, MARCHF7, MARK4, MAT2A, MATCAP1, MATR3, MAVS, MBD3, MBOAT7, MCL1, MED15, MED15P9, MED16, MED26, MEIOB, MELTF, MEPCE, METTL13, METTL3, MFGE8, MFN2, MGAT4B, MGC4859, MHENCR, MICALL2,
MICOS10, MICOS10-NBL1, MIDEAS, MIR142HG, MIR17HG, MIR19A, MIR210, MIR210HG, MIR3176, MIR3667HG, MIR4257, MIR4435-2HG, MIR548XHG, MIR600HG, MIR612, MIRLET7A1HG, MKNK2, MLLT1, MLLT6, MLXIP, MRFAP1L2, MROH1, MRPL20-AS1, MSH2, MSH5-SAPCD1,
MSI2, MSL1, MTA1, MTCL2, MTCO1P12, MTFR1L, MUC20-OT1, MVD, MXD4, MYBL2, MZF1, NACC1, NADK, NAP1L1, NAP1L4, NARF, NAT10, NAT9, NBL1, NCAL1, NCAPD3, NCOA1, NCOR2, NDUFA1, NDUFB2,
NDUFS6, NDUFS7, NEAT1, NECAB3, NECAP2, NEK7, NFATC2IP, NFE2L1, NFE2L2, NFIC, NFIX, NMU, NOL3, NOL4L, NPHP4, NPLOC4, NPM1, NPRL3, NSD2, NSUN2, NUB1, NUBP2, NUDT3, NUMBL, NUP210,
NUP62, NUS1, OAZ1, OGA, OPLAH, OR51B5, OTUD5, P2RY11, P4HB, PABPC4, PABPN1, PAM16, PAQR8, PCBD2, PCF11, PCGF3, PCGF3-AS1, PCMTD2, PCSK6, PCSK9, PDCD10, PDCD6, PDCD6-AHRR, PDE4A, PDIA5,
PDXK, PER1, PFKFB3, PFKFB4, PFKL, PFKP, PGGHG, PGK1, PGPEP1, PHF19, PHYKPL, PI4KAP1, PIEZO1, PIP4K2A, PIP5K1C, PISD, PITPNA, PKD1, PKD1P6, PKD1P6-NPIPP1, PKM, PKN3, PKNOX1, PKP3, PLA2G4B,
PLCG1, PLEC, PLEKHB2, PLSCR1, PLXNA1, PMPCA, PNPLA2, POLD2, POLE, POLR2J2-UPK3BL1, POLR3D, POM121, POMT1, POTEE, PPAN, PPAN-P2RY11, PPARD, PPARGC1B, PPIA, PPIF, PPP1CC, PPP1R12A, PPP1R12C, PPP1R37, PPP2CB,
PPP2R2D, PPP2R5C, PPP6R2, PPT2-EGFL8, PRC1, PRKCB, PRKRIP1, PRMT2, PROSER2-AS1, PRRC2A, PRRC2B, PRRC2C, PRRX2, PRSS21, PSMB7, PSME4, PTBP1, PTDSS2, PTGES3L-AARSD1, PTMA, PTOV1, PTP4A3, PTTG1IP, PUM1, PUM2,
PUS1, PYCR2, QSER1, QSOX2, R3HDM4, RAB11FIP3, RAB3GAP2, RAB40C, RAB4B-EGLN2, RABL6, RAF1, RAI1, RALGDS, RANBP1, RAP1GAP, RASA3, RASSF1, RBFA, RBM12, RBM14, RBM14-RBM4, RBM33, RBM38, RCC2, RCCD1,
RELT, RER1, REXO1, RGS20, RHBDL1, RHEB, RHOBTB3, RHOF, RIPOR3, RNASET2, RNF126, RNF4, RNF40, RNH1, ROR2, RPL12, RPL27A, RPL32, RPL36, RPS6KA3, RPS7, RPS9, RREB1, RRM2, RSF1,
RTL10, RUSF1, RXRA, SACK1A, SAFB2, SAPCD1, SBNO2, SCARB1, SCART1, SDC3, SDF4, SEC24C, SELENOH, SEMA4C, SENP3-EIF4A1, SEPTIN2, SEPTIN8, SEPTIN9, SERF2, SFMBT2, SFT2D1, SGMS1, SH2B1, SH2B3, SIN3A,
SINHCAF, SIRAL2, SIRT7, SKI, SLC11A2, SLC12A7, SLC19A1, SLC25A37, SLC29A2, SLC2A1, SLC2A1-DT, SLC35H1, SLC38A10, SLC39A10, SLC39A7, SLC40A1, SLC67A1, SLC6A6, SLC6A8, SLC7A5, SLC9D1, SLX9, SMCHD1, SMG1P3, SMG7,
SMPD4BP, SMPD4P1, SMYD3, SND1, SNHG15, SNHG17, SNHG19, SNHG7, SNRNP70, SPATA33, SPEN, SPG7, SPI1, SPPL2B, SQSTM1, SREBF1, SREBF2, SRP14-DT, SRPK2, SRRM2, SRSF1, SRSF2, SRSF4, SRSF6, SRSF7,
SS18L1, SSBP2, SSBP3, SSBP4, SSU72, ST20, ST20-MTHFS, ST3GAL2, ST6GAL1, STAG3L5P-PVRIG2P-PILRB, STAT3, STAT5B, STK11, STK38, STRBP, STRN4, STX3, STX4, SUCO, SUN1, SUZ12P1, SYNCRIP, SYNJ2, TACC3, TAF1C,
TAF1D, TAF4, TAL1, TALDO1, TANGO2, TANK, TAPT1, TARDBP, TBC1D14, TBCD, TBX1, TCF25, TCF3, TCFL5, TENT4A, TEX22, TFAP4, TFCP2, TFDP1, TGFBR1, TGIF1, THUMPD3-AS1, TIMM13, TMC6, TMED2,
TMEM131L, TMEM161A, TMEM161B-DT, TMEM181, TMEM259, TMEM276-ZFTRAF1, TMEM39A, TMEM63A, TMEM74B, TMEM9, TMEM91, TMOD1, TMUB1, TMX2, TNK2, TNRC18, TOP2B, TOP3B, TPD52L2, TPTEP1, TRAF2, TRAF7, TRAFD1, TRIB3, TRIM25,
TRIM27, TRIM28, TRIM52-AS1, TRIM56, TRIM65, TRIR, TRMT2A, TRMT2B, TRMT2B-AS1, TRNAU1AP, TSC2, TSNARE1, TTC3, TTLL3, TUBGCP2, TUFMP1, TUG1, TXNRD2, UBA2, UBAC1, UBALD1, UBAP2L, UBE2G2, UBE2I, UBE2J2,
UBE2K, UBE2L3, UBE3C, UBR4, UBR5, UBXN7, UFD1, UGDH, ULK1, UNKL, UPF1, UQCRH, USO1, USP36, UVSSA, VEGFA, VKORC1L1, WASHC1, WDR1, WDR4, WDR5, WDR6, WDR77, WT1-AS, XPO1,
XRCC3, XYLT2, YIPF2, YJEFN3, YWHAE, YWHAZ, YY1AP1, ZBTB4, ZBTB7A, ZC3H3, ZDHHC7, ZDHHC8, ZFPM1, ZFTRAF1, ZFYVE21, ZFYVE28, ZMIZ1, ZMYND8, ZNF12, ZNF274, ZNF282, ZNF316, ZNF436-AS1, ZNF445, ZNF512,
ZNF544, ZNF580, ZNF581, ZNF598, ZNF609, ZNF638, ZNF644, ZNF692, ZNF706, ZNF775, ZNF787, ZNF83, ZYX
